GO term: transport vesicle
Species: Homo sapiens
Database: Gene Ontology annotations
Description: Any of the vesicles of the constitutive secretory pathway, which carry cargo from the endoplasmic reticulum to the Golgi, between Golgi cisternae, from the Golgi to the ER (retrograde transport) or to destinations within or outside the cell.
Identifier: GO:0030133
Synonyms: constitutive secretory pathway transport vesicle
Parent terms: is a cytoplasmic vesicle; part of endomembrane system
Child terms with annotated genes: trans-Golgi network transport vesicle (40); transport vesicle membrane (255); clathrin-sculpted glutamate transport vesicle (4); clathrin-sculpted acetylcholine transport vesicle (3); clathrin-sculpted monoamine transport vesicle (4); exocytic vesicle (275)
Aspect: cellular component
Further genes annotated only to more specific terms: 372
Evidence codes: IBA biological aspect of ancestor; IDA direct assay; IEA electronic annotation; IMP mutant phenotype; ISS sequence or structural similarity; TAS traceable author statement

Genes annotated directly (21):
- ANKRD27 (ankyrin repeat domain 27): is active in, IBA | located in, IEA
- AP1AR (adaptor related protein complex 1 associated regulatory protein): is active in, IBA | located in, IDA
- AP1G2 (adaptor related protein complex 1 subunit gamma 2): located in, IDA PMID:9733768
- AP3S1 (adaptor related protein complex 3 subunit sigma 1): located in, TAS PMID:9118953
- ATP13A2 (ATPase cation transporting 13A2): located in, IDA (part of cerebral cortex neuron) PMID:22186024
- AZIN2 (antizyme inhibitor 2): located in, IMP PMID:20188728
- BLOC1S3 (biogenesis of lysosomal organelles complex 1 subunit 3): located in, IDA PMID:17182842
- BLOC1S5 (biogenesis of lysosomal organelles complex 1 subunit 5): located in, IDA PMID:17182842; IEA
- BLOC1S6 (biogenesis of lysosomal organelles complex 1 subunit 6): is active in, IBA | located in, IDA PMID:17182842
- CHP1 (calcineurin like EF-hand protein 1): located in, ISS
- CNST (consortin, connexin sorting protein): is active in, IBA | located in, IDA PMID:19864490; IEA
- FGFR3 (fibroblast growth factor receptor 3): located in, IDA PMID:18061161
- FGFR4 (fibroblast growth factor receptor 4): located in, IDA PMID:18061161
- FGFRL1 (fibroblast growth factor receptor like 1): located in, IDA PMID:18061161
- KCNQ1 (potassium voltage-gated channel subfamily Q member 1): is active in, IEA
- LAPTM5 (lysosomal protein transmembrane 5): located in, IDA (has target end location lysosome; has target start location Golgi apparatus) PMID:19787053
- NRSN1 (neurensin 1): is active in, IBA | located in, TAS PMID:12463420; IEA
- NRSN2 (neurensin 2): is active in, IBA | located in, IEA; ISS
- RAB11A (RAB11A, member RAS oncogene family): is active in, IBA
- TGOLN2 (trans-golgi network protein 2): located in, TAS PMID:9422759
- TMEM187 (transmembrane protein 187): is active in, IBA | located in, IDA

Genes annotated directly: located in, TAS (34):
- VAMP4 (vesicle associated membrane protein 4)
- SEC22B (SEC22 homolog B, vesicle trafficking protein)
- TRIP11 (thyroid hormone receptor interactor 11)
- COPE (coat protein complex I subunit epsilon)
- KDELR3 (KDEL endoplasmic reticulum protein retention receptor 3)
- COPB1 (coat protein complex I subunit beta 1)
- CD59 (CD59 molecule (CD59 blood group))
- IGF2R (insulin like growth factor 2 receptor)
- TMED7 (transmembrane p24 trafficking protein 7)
- TMED9 (transmembrane p24 trafficking protein 9)
- TMED10 (transmembrane p24 trafficking protein 10)
- EDN1 (endothelin 1)
- TMED3 (transmembrane p24 trafficking protein 3)
- KDELR2 (KDEL endoplasmic reticulum protein retention receptor 2)
- YKT6 (YKT6 vesicular SNARE protein)
- GOLGA5 (golgin A5)
- PLIN3 (perilipin 3)
- KDELR1 (KDEL endoplasmic reticulum protein retention receptor 1)
- ARCN1 (archain 1 coat protein complex I subunit delta)
- GOSR1 (golgi SNAP receptor complex member 1)
- SURF4 (surfeit 4)
- TMED2 (transmembrane p24 trafficking protein 2)
- COPB2 (coat protein complex I subunit beta 2)
- RAB9A (RAB9A, member RAS oncogene family)
- GOLIM4 (golgi integral membrane protein 4)
- INS (insulin)
- RAB1B (RAB1B, member RAS oncogene family)
- COPA (coat protein complex I subunit alpha)
- FOLR1 (folate receptor alpha)
- BET1 (Bet1 golgi vesicular membrane trafficking protein)
- M6PR (mannose-6-phosphate receptor, cation dependent)
- RABEPK (Rab9 effector protein with kelch motifs)
- CD55 (CD55 molecule (Cromer blood group))
- USO1 (USO1 vesicle transport factor)

Genes annotated directly: located in, IEA (37):
PCSK1, AVP, APOLD1, DEFA4, ATP6V1A, DEFA5, EXOC4, TOR1A, RAB3A, GNAS, PRG2, SEPTIN4, CPE, VAMP1, WFS1, IL33, VAMP2, SFTA2, ARFGEF3, SPRR2A, VGF, CPA3, SCG3, NPTX1, OVGP1,
DEFA6, EXOC3L1, C1QTNF5, CDK16, CHGA, NMNAT2, NTS, SPX, OXT, HCK, MYRIP, PCSK2

Genes annotated directly: located in, IDA (13):
SYT13 ERG28 BGN SSPN YIPF2 CRISPLD2 YIPF3 YIPF1 APH1B GALNT15 TMEM168 PLEKHF2 CAV2

Genes annotated directly: located in, TAS; IEA (5):
- COPG1 (coat protein complex I subunit gamma 1)
- COPG2 (coat protein complex I subunit gamma 2)
- COPZ1 (coat protein complex I subunit zeta 1)
- COPZ2 (coat protein complex I subunit zeta 2)
- VAMP3 (vesicle associated membrane protein 3)
